# Temtamy syndrome

Organism: Xenopus laevis
Source: Alliance of Genome Resources disease annotations
Evidence codes: IEA electronic annotation

A syndrome characterized by variable craniofacial dysmorphism, ocular coloboma, seizures, and brain abnormalities including partial or complete absence of the corpus callosum that has material basis in [zygosity of] mutation in the C12ORF57 gene on chromosome 12p13.31.

Associated genes (1):
- c7h12orf57.L (chromosome 7 C12orf57 homolog L homeolog): implicated via orthology, IEA based on C12orf57 (Hsa)

Identifier: DOID:0111621
Synonyms: C12ORF57-RELATED CONDITION; craniofacial dysmorphism-coloboma-corpus callosum agenesis syndrome; Craniofacial dysmorphism with ocular coloboma absent corpus callosum and aortic dilatation; Dysmorphism, corpus callosum agenesis and colobomas; mental retardation with or without craniofacial dysmorphism, ocular coloboma, or abnormal corpus callosum; Temtamy-Shalash syndrome
Parent terms: is a autosomal recessive disease; is a coloboma; is a syndrome; is a Agenesis of Corpus Callosum; is a Craniofacial Abnormalities
